CDP-glycerol diphosphatase activity
Rattus norvegicus, Gene Ontology annotations

Catalysis of the reaction: CDP-glycerol + H2O = sn-glycerol 3-phosphate + CMP + 2 H+.

Identifier: GO:0047734
Synonyms: CDP-glycerol pyrophosphatase activity
Parent terms: is a pyrophosphatase activity
Aspect: molecular function
Evidence codes: IBA biological aspect of ancestor; IDA direct assay; IEA electronic annotation; ISO sequence orthology

Genes annotated directly (1):
- Adprm (ADP-ribose/CDP-alcohol diphosphatase, manganese-dependent): enables, IDA PMID:18352857; IEA; IBA; ISO
